# MP:0003808 increased atrioventricular cushion size

Organism: Mus musculus
Source: Enrichr library MGI Mammalian Phenotype 2017
Set type: genes associated with a phenotype

Genes (9):
Cxadr, Foxp1, Hand2, Hhex, Klf3, Pepd, Ccn3, Ptpn11, Zfpm2
